PRKCE (Homo sapiens): relations recorded in curated interaction databases

PRKCE interacts with ACTA1 (BioGRID/HPRD) [PMID 8567732, 11897493]; ACTC1 (HPRD) [PMID 11968018]; ADAP1 (BioGRID/HPRD) [PMID 12893243]; AFAP1 (BioGRID/HPRD) [PMID 12134071]; AKAP12 (IntAct/BioGRID) [PMID 31980649]; AKAP9 (HPRD) [PMID 10945988]; AMY1A (BioGRID) [PMID 33961781]; AMY1B (BioGRID) [PMID 33961781]; AMY1C (BioGRID) [PMID 33961781]; APP (IntAct) [PMID 32814053]; ATF2 (BioGRID) [PMID 22304920]; ATIC (IntAct/BioGRID) [PMID 31980649]; BAD (BioGRID) [PMID 20179209]; BAX (IntAct) [PMID 17668322]; BCL6 (BioGRID) [PMID 25245533]; BCLAF1 (IntAct/BioGRID) [PMID 31980649]; BPIFA2 (BioGRID) [PMID 33961781]; BRAF (IntAct/BioGRID/HPRD) [PMID 16810323, 21625473]; BTK (HPRD) [PMID 11788586]; CACNA1B (HPRD) [PMID 12665800]; CAD (IntAct/BioGRID) [PMID 31980649]; CALCRL (HPRD) [PMID 16810323]; CDC37 (IntAct/BioGRID) [PMID 31980649, 33961781]; CFTR (BioGRID/HPRD) [PMID 11956211]; CHAT (HPRD) [PMID 15381704].
PRKCE interacts with CHUK (IntAct/BioGRID) [PMID 32707033]; CNN1 (HPRD) [PMID 9312127]; COPB1 (HPRD) [PMID 11897493]; COPB2 (BioGRID/HPRD) [PMID 9360998, 11897493]; CPVL (IntAct/BioGRID) [PMID 32707033]; CST2 (BioGRID) [PMID 33961781]; CST4 (BioGRID) [PMID 33961781]; DCAF5 (BIND) [PMID 12223477]; DNAJA1 (IntAct/BioGRID) [PMID 31980649]; DPP7 (IntAct/BioGRID) [PMID 31980649]; DSP (IntAct/BioGRID) [PMID 20936779]; ECH1 (IntAct/BioGRID) [PMID 31980649]; EGFR (IntAct/BioGRID) [PMID 24658140, 25402006, 31980649]; ELAVL1 (BioGRID) [PMID 17392515]; FKBP4 (IntAct/BioGRID) [PMID 31980649]; FSCN1 (IntAct/BioGRID) [PMID 31980649]; FYN (HPRD) [PMID 8621384]; G6PD (IntAct/BioGRID) [PMID 31980649]; GAD1 (BioGRID/HPRD) [PMID 15147202]; GAD2 (BioGRID/HPRD) [PMID 15147202]; GDI2 (IntAct/BioGRID) [PMID 31980649]; GJA1 (BioGRID/HPRD) [PMID 10679481]; GNA12 (BioGRID) [PMID 8824244]; GNA13 (BioGRID/HPRD) [PMID 8824244]; GRIN1 (HPRD) [PMID 10862698].
PRKCE interacts with GRIN2D (HPRD) [PMID 10862698]; GRM5 (HPRD) [PMID 15894802]; H1-1 (BioGRID) [PMID 16314418]; HK2 (BioGRID/HPRD) [PMID 12663490]; HNF4A (BIND) [PMID 14988562]; HNRNPL (BioGRID) [PMID 28611215]; HSP90AA1 (IntAct/BioGRID) [PMID 20558438, 22939624, 31980649]; HSP90AB1 (IntAct/BioGRID) [PMID 20353823, 22939624, 31980649]; HSP90AB2P (IntAct/BioGRID) [PMID 31980649]; HSP90AB3P (BioGRID) [PMID 33961781]; HSPA1A (BioGRID) [PMID 31980649]; HSPA1B (BioGRID) [PMID 31980649]; HSPA7 (BioGRID) [PMID 31980649]; HSPA8 (IntAct/BioGRID) [PMID 31980649]; HSPB1 (IntAct/BioGRID) [PMID 31980649]; IBTK (BioGRID) [PMID 21482705]; ID3 (BioGRID) [PMID 26199377]; IKBKB (BioGRID) [PMID 23123196]; IKBKG (BioGRID) [PMID 23123196]; IL32 (IntAct/BioGRID) [PMID 24996056, 25178676, 25245533]; ITGB1 (HPRD) [PMID 11934885, 15949469]; ITGB2 (BioGRID) [PMID 11700305]; ITGB5 (HPRD) [PMID 11934885]; KAT5 (BioGRID) [PMID 17851107]; KCNC4 (BioGRID) [PMID 33368632].
PRKCE interacts with KEAP1 (IntAct/BioGRID) [PMID 31980649]; KIAA1549 (BioGRID) [PMID 16810323]; KRT1 (BioGRID/HPRD) [PMID 11897493]; KRT18 (BioGRID/HPRD) [PMID 1374067, 7523419]; KRT8 (BioGRID) [PMID 1374067]; LAP3 (IntAct/BioGRID) [PMID 31980649]; MAP4K4 (IntAct/BioGRID) [PMID 20936779]; MAPK1 (BioGRID/HPRD) [PMID 11350735]; MAPK3 (HPRD) [PMID 16461926]; MAPKAP1 (IntAct) [PMID 28934384]; MAPT (BioGRID) [PMID 11104762]; MARK2 (BioGRID) [PMID 19011111]; MYH2 (HPRD) [PMID 11897493]; MYH9 (BioGRID) [PMID 11897493]; NANOG (BioGRID) [PMID 23708658]; NEDD8 (IntAct/BioGRID) [PMID 31980649]; NTMT1 (IntAct/BioGRID) [PMID 31980649]; NUMB (BioGRID/HPRD) [PMID 17203073]; OGFR (IntAct/BioGRID) [PMID 32707033, 33961781]; OPRD1 (HPRD) [PMID 11085981]; PAPOLG (BioGRID) [PMID 33961781]; PAPSS1 (IntAct/BioGRID) [PMID 31980649]; PCBP3 (BioGRID) [PMID 33961781]; PCK2 (IntAct/BioGRID) [PMID 31980649]; PDLIM5 (BioGRID/HPRD) [PMID 8940095, 12665800].
PRKCE interacts with PDPK1 (BIND/IntAct/HPRD) [PMID 11062054, 12223477, 28934384]; PECAM1 (IntAct/HPRD) [PMID 10801826]; PIK3CB (BioGRID/HPRD) [PMID 9822674]; PKM (IntAct) [PMID 24606918]; PLCG1 (BioGRID) [PMID 17561374]; PPP1R14A (BioGRID/HPRD) [PMID 15003508]; PPP1R15A (IntAct) [PMID 29109149]; PPT1 (BioGRID) [PMID 26217791]; PRKCA (IntAct/BioGRID) [PMID 16810323, 31980649]; PRKCH (BioGRID) [PMID 33961781]; PRKD1 (BIND/IntAct/DIP/HPRD) [PMID 10092595, 12223477, 19011111]; PRKN (BioGRID) [PMID 35256949]; PRPS2 (IntAct/BioGRID) [PMID 31980649]; PRPSAP2 (IntAct/BioGRID) [PMID 31980649]; PSAT1 (IntAct/BioGRID) [PMID 31980649]; PTK2B (IntAct/BioGRID) [PMID 32707033]; RACK1 (BioGRID/HPRD) [PMID 11956211]; RAD9A (BioGRID) [PMID 12628935]; RAF1 (BioGRID/HPRD) [PMID 11350735]; RASGRP3 (BioGRID) [PMID 15213298]; RCN2 (IntAct/BioGRID) [PMID 31980649]; RIGI (BioGRID) [PMID 32513696]; RPS27A (IntAct/BioGRID) [PMID 31980649]; RPS6KA2 (IntAct) [PMID 16810323]; RPS6KB2 (IntAct/BioGRID) [PMID 16810323, 21625473].
PRKCE interacts with SERPINB1 (IntAct/BioGRID) [PMID 31980649]; SERPINB8 (IntAct/BioGRID) [PMID 31980649]; SERPINB9 (IntAct/BioGRID) [PMID 31980649]; SERPINI2 (IntAct/BioGRID) [PMID 31980649]; SFN (IntAct/BioGRID) [PMID 31980649, 36931259]; SHMT2 (IntAct/BioGRID) [PMID 31980649]; SLC25A3 (IntAct/BioGRID) [PMID 31980649]; SLC25A4 (BioGRID/HPRD) [PMID 12663490]; SLC25A5 (IntAct/BioGRID) [PMID 31980649]; SLC25A6 (IntAct/BioGRID) [PMID 31980649]; SLC4A3 (HPRD) [PMID 11739292]; SNCA (IntAct/HPRD) [PMID 10407019, 32814053]; SORD (IntAct/BioGRID) [PMID 31980649]; SRC (HPRD) [PMID 11834516]; SRP54 (IntAct/BioGRID) [PMID 32707033]; STAT1 (BioGRID) [PMID 20353823]; STK32A (IntAct/BioGRID) [PMID 32707033]; THRAP3 (IntAct/BioGRID) [PMID 31980649]; TIAM1 (BioGRID/HPRD) [PMID 10212259]; TICAM2 (IntAct/DIP) [PMID 16757566]; TIMM10B (BioGRID) [PMID 33961781]; TOMM20 (BioGRID) [PMID 20558438]; TRPV1 (HPRD) [PMID 14523239]; TSSK1B (IntAct/BioGRID) [PMID 32707033]; TUBA1B (IntAct/BioGRID) [PMID 31980649].
PRKCE interacts with TUBA1C (IntAct/BioGRID) [PMID 31980649]; TUBB (IntAct/BioGRID) [PMID 31980649]; TUBB4B (IntAct/BioGRID) [PMID 31980649]; TUBB8 (IntAct/BioGRID) [PMID 31980649]; TYK2 (IntAct) [PMID 21625473]; UGT1A7 (IntAct) [PMID 18556656]; VDAC1 (BioGRID/HPRD) [PMID 12663490]; VIRMA (BioGRID) [PMID 29507755]; VRK3 (IntAct/BioGRID) [PMID 32707033]; YWHAB (IntAct/BioGRID) [PMID 31980649]; YWHAE (IntAct/BioGRID) [PMID 31980649, 36931259]; YWHAG (IntAct/BioGRID) [PMID 31980649]; YWHAQ (IntAct/BioGRID) [PMID 31980649]; YWHAZ (IntAct/BioGRID) [PMID 11950841, 19662078, 31980649]; ZBTB16 (BioGRID) [PMID 25178676]; ZG16B (BioGRID) [PMID 33961781].